PD243046
Homo sapiens, Probes & Drugs

Targets (15):
- HTR2B (5-hydroxytryptamine receptor 2B): biochemical pActivity 5.52
- HTR1B (5-hydroxytryptamine receptor 1B): biochemical pActivity 5.52
- HTR1D (5-hydroxytryptamine receptor 1D): biochemical pActivity 5.52
- HTR6 (5-hydroxytryptamine receptor 6): biochemical pActivity 5.52
- HTR7 (5-hydroxytryptamine receptor 7): biochemical pActivity 5.52
- TAAR1 (trace amine associated receptor 1): cellular pActivity 6.21
- HTR1F (5-hydroxytryptamine receptor 1F): biochemical pActivity 5.52
- HTR3A (5-hydroxytryptamine receptor 3A): biochemical pActivity 5.52
- HTR5BP (5-hydroxytryptamine receptor 5B, pseudogene): biochemical pActivity 5.52
- HTR1A (5-hydroxytryptamine receptor 1A): biochemical pActivity 5.52
- HTR4 (5-hydroxytryptamine receptor 4): biochemical pActivity 5.52
- HTR3B (5-hydroxytryptamine receptor 3B): biochemical pActivity 5.52
- HTR2C (5-hydroxytryptamine receptor 2C): biochemical pActivity 5.52
- HTR2A (5-hydroxytryptamine receptor 2A): biochemical pActivity 5.52
- HTR5A (5-hydroxytryptamine receptor 5A): biochemical pActivity 5.52
